Organism: Caenorhabditis elegans
Source: Gene Ontology annotations
Aspect: biological process
Evidence codes: IBA biological aspect of ancestor

Genes annotated directly (1):
- sul-1 (Putative extracellular sulfatase Sulf-1 homolog): involved in, IBA

GO term: heparan sulfate proteoglycan catabolic process
The chemical reactions and pathways resulting in the breakdown of heparan sulfate proteoglycans, which consist of a core protein linked to a heparan sulfate glycosaminoglycan. The heparan sulfate chain is composed of the repeating disaccharide unit beta-(1,4)-N-acetyl-D-glucosamine-alpha-(1,4)-hexuronic acid, the former being either sulfated or deacetylated on its amino group as well as sulfated on one of its hydroxyl groups, and the latter being a mixture of sulfated and nonsulfated D-glucuronic and L-iduronic acids.
Identifier: GO:0030200
Synonyms: heparan sulfate proteoglycan breakdown; heparan sulfate proteoglycan catabolism; heparan sulfate proteoglycan degradation; heparan sulphate proteoglycan catabolic process; heparan sulphate proteoglycan catabolism
Parent terms: is a proteoglycan catabolic process; is a heparan sulfate proteoglycan metabolic process
